GO term: BIM-BCL-xl complex
Species: Homo sapiens
Database: Gene Ontology annotations
Description: A heterodimeric protein complex consisting of BIM and BCL-xl, members of the Bcl-2 family of anti- and proapoptotic regulators.
Identifier: GO:0097140
Parent terms: is a Bcl-2 family protein complex
Aspect: cellular component
Evidence codes: IDA direct assay

Genes annotated directly (1):
- BCL2L11 (BCL2 like 11): part of, IDA PMID:21671007
